# GDP-mannose 3,5-epimerase activity

Organism: Macaca mulatta
Source: Gene Ontology annotations
Aspect: molecular function
Evidence codes: IEA electronic annotation

Catalysis of the reaction: GDP-mannose = GDP-L-galactose.

Genes annotated directly (1):
- GFUS (GDP-L-fucose synthase): enables, IEA

Identifier: GO:0047918
Parent terms: is a racemase and epimerase activity, acting on carbohydrates and derivatives
